# cellular response to reactive oxygen species

Organism: Drosophila melanogaster
Source: Gene Ontology annotations
Aspect: biological process
Evidence codes: IDA direct assay; IEA electronic annotation; IMP mutant phenotype

Any process that results in a change in state or activity of a cell (in terms of movement, secretion, enzyme production, gene expression, etc.) as a result of a reactive oxygen species stimulus. Reactive oxygen species include singlet oxygen, superoxide, and oxygen free radicals.

Genes annotated directly (6):
- p38a (p38a MAP kinase): involved in, IDA PMID:16451733; IEA
- p38b (p38b MAP kinase): involved in, IDA PMID:16451733; IEA
- dj-1beta (dj-1beta): involved in, IMP PMID:30540251
- Sirup (Starvation-upregulated protein): involved in, IMP PMID:24954416
- bsk (basket): involved in, IDA PMID:16451733
- rl (rolled): involved in, IDA PMID:16451733

Further genes annotated to more specific terms (9):
- Ccs (Copper chaperone for superoxide dismutase)
- CG30487 (uncharacterized protein)
- CG5056 (uncharacterized protein)
- Prx1 (Peroxiredoxin 1)
- Prx2 (Peroxiredoxin 2)
- Rsod (Related to Sod)
- Sod1 (Superoxide dismutase 1)
- Sod2 (Superoxide dismutase 2 (Mn))
- Sod3 (Superoxide dismutase 3)

Identifier: GO:0034614
Synonyms: cellular response to active oxygen species; cellular response to AOS; cellular response to reactive oxidative species; cellular response to reactive oxygen intermediate; cellular response to ROI; cellular response to ROS
Parent terms: is a response to reactive oxygen species; is a cellular response to oxidative stress; is a cellular response to oxygen-containing compound
Child terms with annotated genes: cellular response to hydrogen peroxide (2); cellular response to oxygen radical (7)
